# LUMINESPIB

Organism: Homo sapiens
Source: DGIdb

Targets (6):
- ALK (ALK receptor tyrosine kinase): JAX-CKB
- EML4 (EMAP like 4): JAX-CKB
- HSP90AA1 (heat shock protein 90 alpha family class A member 1): inhibitor; ChEMBL, DTC, TTD
- HSP90AB1 (heat shock protein 90 alpha family class B member 1): inhibitor; ChEMBL, GuideToPharmacology
- JAK2 (Janus kinase 2): JAX-CKB
- TRAP1 (TNF receptor associated protein 1): inhibitor; GuideToPharmacology
